Organism: Rattus norvegicus
Source: Alliance of Genome Resources disease annotations
Evidence codes: IEA electronic annotation

Associated genes (1):
- Cr2 (complement C3d receptor 2): implicated via orthology, IEA based on CR2 (Hsa)

Disease: common variable immunodeficiency 7
A common variable immunodeficiency that has material basis in compound heterozygous mutation in the CD21 gene (CR2) on chromosome 1q32.
Identifier: DOID:0081150
Synonyms: CVID7
Parent terms: is a autosomal recessive disease; is a common variable immunodeficiency
